Organism: Macaca mulatta
Source: Gene Ontology annotations
Aspect: molecular function
Evidence codes: IBA biological aspect of ancestor; IEA electronic annotation

Genes annotated directly (3):
- SYNJ1 (synaptojanin 1): enables, IEA
- SACM1L: enables, IBA; IEA
- INPP5F (inositol polyphosphate-5-phosphatase F): enables, IBA

GO term: phosphatidylinositol-4-phosphate phosphatase activity
Catalysis of the reaction: a 1,2-diacyl-sn-glycero-3-phospho-(1D-myo-inositol 4-phosphate) + H2O = a 1,2-diacyl-sn-glycero-3-phospho-(1D-myo-inositol) + phosphate.
Identifier: GO:0043812
Synonyms: phosphatidylinositol 4-phosphate phosphatase activity
Parent terms: is a phosphatidylinositol phosphate 4-phosphatase activity; is a phosphatidylinositol monophosphate phosphatase activity
